# plasma cell leukemia

Organism: Homo sapiens
Source: Rat Genome Database disease ontology annotations
Evidence codes: IEP expression pattern; IMP mutant phenotype

A plasma cell neoplasm that is characterized by the presence of a circulating clonal plasma cell count that exceeds 2x10^9/L or is 20% of the leukocyte differential count.

Genes annotated directly (2):
- TERT (telomerase reverse transcriptase): IEP PMID:11237381
- CD40 (CD40 molecule): IMP PMID:20616215

Identifier: DOID:9513
Synonyms: plasma cell leukaemia; plasma cell leukemias; plasmacytic leukaemia; plasmacytic leukemia; plasmacytic leukemias
Parent terms: is a multiple myeloma
